Gene set: regulation of nitric oxide biosynthetic process
Species: Homo sapiens
Database: Harmonizome dataset GO Biological Process Annotations 2023
Description: Any process that modulates the frequency, rate or extent of the chemical reactions and pathways resulting in the formation of nitric oxide. (Gene Ontology, GO_0045428)
Link: http://amigo.geneontology.org/amigo/term/GO_0045428
Set type: biological process
Association: gene-biological process associations from curated gene annotations
Measurement: association by literature curation

Genes (40):
- HSP90AA1 (heat shock protein 90 alpha family class A member 1)
- IL1B (interleukin 1 beta)
- KLF2 (KLF transcription factor 2)
- TLR6 (toll like receptor 6)
- IFNG (interferon gamma)
- CAV1 (caveolin 1)
- MMP8 (matrix metallopeptidase 8)
- CD47 (CD47 molecule)
- CD36 (CD36 molecule (CD36 blood group))
- KLF4 (KLF transcription factor 4)
- JAK2 (Janus kinase 2)
- CLEC7A (C-type lectin domain containing 7A)
- AKT1 (AKT serine/threonine kinase 1)
- HBB (hemoglobin subunit beta)
- P2RX4 (purinergic receptor P2X 4)
- ZC3H12A (zinc finger CCCH-type containing 12A)
- AGXT2 (alanine--glyoxylate aminotransferase 2)
- PKD2 (polycystin 2, transient receptor potential cation channel)
- HSP90AB1 (heat shock protein 90 alpha family class B member 1)
- EDN1 (endothelin 1)
- TLR4 (toll like receptor 4)
- CLU (clusterin)
- SIRPA (signal regulatory protein alpha)
- INSR (insulin receptor)
- RAC1 (Rac family small GTPase 1)
- KHSRP (KH-type splicing regulatory protein)
- ATP2B4 (ATPase plasma membrane Ca2+ transporting 4)
- ASS1 (argininosuccinate synthase 1)
- DDAH1 (dimethylarginine dimethylaminohydrolase 1)
- SMAD3 (SMAD family member 3)
- PTGIS (prostaglandin I2 synthase)
- DDAH2 (DDAH family member 2, ADMA-independent)
- CX3CR1 (C-X3-C motif chemokine receptor 1)
- GLA (galactosidase alpha)
- AGTR2 (angiotensin II receptor type 2)
- PTGS2 (prostaglandin-endoperoxide synthase 2)
- ROCK2 (Rho associated coiled-coil containing protein kinase 2)
- NOS1AP (nitric oxide synthase 1 adaptor protein)
- TNF (tumor necrosis factor)
- ADSL (adenylosuccinate lyase)
